Organism: Homo sapiens
Source: miEAA, Cellular miRNAome Highly expressed mature

microRNAs (12):
- hsa-let-7a-5p
- hsa-let-7f-5p
- hsa-miR-142-5p
- hsa-miR-146b-5p
- hsa-miR-150-5p
- hsa-miR-16-5p
- hsa-miR-181a-5p
- hsa-miR-191-5p
- hsa-miR-22-3p
- hsa-miR-26a-5p
- hsa-miR-26b-5p
- hsa-miR-92a-3p

microRNA set: Highly expressed in CD56 cell
